CORUM Protein Complexes
Organism: Homo sapiens
Source: Harmonizome
Proteins participating in complexes by manual literature curation

## AFF1-MLLT1-CBX8 complex
Genes: AFF1, CBX8, MLLT1

## ILK-PARVB-ARHGEF6 complex
Genes: ARHGEF6, ILK, PARVB

## ClpP complex, heptameric
Genes: CLPP

## Grin2a-Lrp8 complex
Genes: GRIN2A, LRP8

## Abcg5-Abcg8 complex
Genes: ABCG5, ABCG8

## p300-CBP-p270 complex
Genes: ARID1A, CREBBP, EP300

## Grancalcin-sorcin complex
Genes: GCA, SRI

## FEN1-9-1-1 complex
Genes: FEN1, HUS1, RAD1, RAD9A

## ULBP2-KLRK1-HCST complex
Genes: HCST, KLRK1, ULBP2

## Sec61alpha-CollagenIV-Hsp47 complex
Genes: COL4A1, SEC61A1, SERPINH1

## PLCB3-PARD3-PARD6A complex
Genes: PARD3, PARD6A, PLCB3

## mPar6c-Mlgl-aPKC complex
Genes: LLGL1, PARD6A, PRKCI

## IL12B-IL12RB1-IL12RB2 complex
Genes: IL12B, IL12RB1, IL12RB2

## Abcg8-Abcg4 complex
Genes: ABCG4, ABCG8

## Abcg5-Abcg2 complex
Genes: ABCG2, ABCG5

## PLCB1-PARD3-PARD6A complex
Genes: PARD3, PARD6A, PLCB1

## CRB1-MPP5-INADL complex
Genes: CRB1, PATJ, PALS1

## ULBP1-KLRK1-HCST complex
Genes: HCST, KLRK1, ULBP1

## DNMT3B-DNMT3L complex
Genes: DNMT3B, DNMT3L

## PDZK1-NaPiIIa-MAP17 complex
Genes: PDZK1, PDZK1IP1, SLC34A1

## SEMA4A-PlexinD1 complex
Genes: PLXND1, SEMA4A

## OGT-TRAK1-TRAK2 complex
Genes: OGT, TRAK1, TRAK2

## IGHM-VPREB1-IGLL1 complex
Genes: IGHM, IGLL1, VPREB1

## DNMT3L-DNMT3A complex
Genes: DNMT3A, DNMT3L

## Kif17-Lin10-Lin2-Lin7-NR2B complex
Genes: PHAF1, CASK, GRIN2B, KIF17

## LIG1-9-1-1 complex
Genes: HUS1, LIG1, RAD1, RAD9A

## IRF3-CBP complex
Genes: CITED2, IRF3

## Egasyn-glucuronidase complex
Genes: GUSB

## IFNB1-IFNAR1-IFNAR2- complex
Genes: IFNAR1, IFNAR2, IFNB1

## RAD51C-XRCC3 complex
A DNA recombinase mediator complex that contains the Rad51 paralogs RAD51C and XRCC3, or orthologs thereof. (Gene Ontology, GO_0033065)
Genes: RAD51C, XRCC3

